# voltage-gated potassium channel activity involved in bundle of His cell action potential repolarization

Organism: Canis lupus familiaris
Source: Gene Ontology annotations
Aspect: molecular function
Evidence codes: IEA electronic annotation

Enables the transmembrane transfer of a potassium ion by a voltage-gated channel through the plasma membrane of a bundle of His cell contributing to the repolarization phase of an action potential. A voltage-gated channel is a channel whose open state is dependent on the voltage across the membrane in which it is embedded.

Genes annotated directly (1):
- KCNA5 (potassium voltage-gated channel subfamily A member 5): enables, IEA

Identifier: GO:0086087
Parent terms: is a voltage-gated potassium channel activity involved in cardiac muscle cell action potential repolarization
